GO term: glutaminase activity
Species: Escherichia coli K-12
Database: Gene Ontology annotations
Description: Catalysis of the reaction: L-glutamine + H2O = L-glutamate + NH4+.
Identifier: GO:0004359
Parent terms: is a hydrolase activity, acting on carbon-nitrogen (but not peptide) bonds, in linear amides
Aspect: molecular function
Evidence codes: EXP inferred from experiment; IBA biological aspect of ancestor; IDA direct assay; IEA electronic annotation

Genes annotated directly (6):
- carA (carbamoyl-phosphate synthetase small subunit): enables, EXP PMID:4944634; IEA
- glsA (glutaminase 1): enables, IDA PMID:18459799; IDA PMID:23337585; IEA; IBA
- glsB (glutaminase 2): enables, IDA PMID:18459799; IDA PMID:23337585; IEA; IBA
- hisH (imidazole glycerol phosphate synthase subunit HisH): enables, IEA
- nadE (NH3-dependent NAD(+) synthetase): enables, IEA
- pyrG (CTP synthetase): enables, EXP PMID:11336655; IEA

Complexes and other annotated entities (1):
- Imidazole glycerol phosphate synthase complex: enables, IDA PMID:8494895
